Organism: Canis lupus familiaris
Source: Gene Ontology annotations
Aspect: cellular component
Evidence codes: IEA electronic annotation

Genes annotated directly (1):
- LAMP1: located in, IEA

GO term: phagolysosome membrane
The lipid bilayer surrounding a phagolysosome.
Identifier: GO:0061474
Parent terms: is a lysosomal membrane; is a phagocytic vesicle membrane; part of phagolysosome
